KLF17
Homo sapiens, Harmonizome dataset JASPAR Predicted Human Transcription Factor Targets 2025

Link: https://ncbi.nlm.nih.gov/gene/128209
Set type: transcription factor
Association: target gene-transcription factor associations predicted using known transcription factor binding site motifs
Measurement: association by computational motif search

Genes (2500):
MC5R TNFRSF8 ZNF200 TUBGCP2 DHRSX TPRX1 ZBED1 SLC25A6 UBE2QL1 POLR2J3 RNF212 CTAG1B ASMTL PRR20E ANKRD36C TNIP2 ANKRD36B CTDSPL VDR PPP3CA MAZ MAGEA1 TBCD B4GALNT4 VCY
CDC42EP5 TMEM87B DCHS1 TNNI3 SLC75A1 PTPRN2 POTEB3 NRXN2 GMEB2 CHCT1 PRKAR1B GDF11 PPP1R1B ATXN2L EEFSEC HOXC10 MED16 KLHL21 MTRR CHD6 EGR3 ITIH5 FAM9A PANX2 LRRC4B
RAB3B SHANK1 ADGRB1 CHTF8 DERPC POFUT2 KCTD9 SSC5D SMIM1 USP49 TMEM253 AVPR2 SYCP2 ZNF480 C3 USF2 GATD1 SLC25A23 PRRT4 CLASP1 COL6A1 TSPY10 ZBTB20 FMNL3 LNX1
TLE2 RHOXF2 HCST C1D TRERF1 ASAP3 ULK4 ATRX H2AB2 GAL3ST3 NCAPH2 HMGCL TFDP1 RPH3AL DUX4 TXNDC5 RUVBL1 NFATC1 MIA3 CDKN2A BEX2 ORC4 LGALS12 LRRC42 PRDM12
RBFA CD209 CEP170B FBXO36 RAPH1 SYNCRIP TTLL12 LRFN1 ABI1 WDR81 SMARCA1 CALY MED22 MECOM MAD2L2 S1PR2 SORCS3 LRRC27 UBQLN4 ABL2 USP12 GPRIN2 UNC13D CHKB PLPPR3
MAP2K2 PTGER1 LONP1 NUCKS1 ZBTB18 PTGIR DRC4 DPEP3 CACNA2D3 ALKAL2 WNT10A TAL1 ARF3 DLK2 KLK6 CFAP90 CACNG6 CST3 MYL9 EIF4EBP1 GTPBP6 LRTOMT LRRC51 KLHL26 RPL7A
AK3 ZNF768 TMUB1 CASZ1 MMP23B ACTRT3 FEM1C RFPL3 TXNL4A MFSD12 POTEI PDGFA WIZ ZFR2 LRIG1 KDM5B ELFN2 ETF1 SLC15A3 NONO WNK1 FBXL16 LPAR1 NEMP1 AP4M1
FOXP1 PATZ1 AURKAIP1 HNRNPC DLGAP3 DHX15 GPR173 SCAMP2 TMEM59L ZNF395 CD99L2 GALNS ABHD12 NUMA1 ARHGAP39 TMEM120A ANHX ZBTB12 LRRC3 ZBTB45 PMEL SHD TSEN34 SLC5A7 POU2F2
ASPG TCF7L2 KCNH2 DNMT1 WNT6 ZNF703 DUSP13B SERTAD3 NBPF10 CHST1 DPYSL4 UBIAD1 MSLN PCSK1N MAB21L4 MYO1E ZNF846 FIGNL2 ADAMTS10 TRIM3 POC1B-GALNT4 PXDN FAM217B CSNK2A2 KCNN4
ZNF787 PRDM8 CACNA1H KRTAP5-1 NAB2 MEMO1 ZNF77 DOCK11 JAZF1 HSD17B14 GPR3 PHIP AEBP1 HOMER3 GLIS1 DPY19L2 DPEP2 HMGA1 BATF3 H4C15 LOC102724560 DZIP1L IRX4 NPHP4 GPR153
NTN5 CD99 MAP3K12 FAM168A SRRM4 ISY1-RAB43 CTAG2 LCORL ACVR1C MINDY4 H3C7 HYOU1 FUT1 LY75-CD302 IRF2 FLII CXCL12 RPS6KA2 MRPL41 NTRK3 RPL36 TGFBRAP1 SEPTIN6 LMBR1 SAP130
CDC42EP4 RAB40B CHRM1 HRNR NME3 GDNF USP54 CACNB1 ZNF630 KCNJ4 RAPSN NHS CREBBP STK32C JAK1 SCUBE1 DDN KIAA0753 TXNDC17 ID2 CNKSR3 MIS12 PNMA6F NPPC PIP4K2B
DENND4A KMT5B PACSIN2 CLDN9 ADAMTS20 SMIM29 POGZ PNMA6E UPF2 ZBTB2 PNPLA3 CT45A10 TMTC4 FRRS1L COL7A1 SLC35B2 SH3BP4 USP22 DDX6 MBD5 ADCY6 FADS6 IFT25 CPNE1 ZNF667
LOC102724428 SCO2 NPIPA8 POTEF TNS3 TRPV4 TAF9 AK6 ATXN1 TELO2 DBN1 SAMD1 LMX1B FXYD6-FXYD2 HSPG2 GLRX3 NEDD8 NEDD8-MDP1 SCT GMPR2 GPRIN1 SACK1E RORA CNTFR CDH15
ISYNA1 SHISA9 PRKCA BAIAP2 OLFM2 FLOT1 TTC28 TTC34 ONECUT2 GNAQ HMGN1 TNFRSF25 TTC7A ARHGAP21 LAMC1 SRCIN1 IQANK1 ATP5PD RAD21L1 FGF21 GINS1 HSF4 COPS7B KCTD7 CT45A8
PMEPA1 ZBTB22 TBC1D16 POTEG THOC7 PABPC1L2B HSPA1A TMSB15B EEF1AKMT2 KCNIP2 LRRC75A GNG4 GRIN2B HOOK2 FBLIM1 TMCC1 CDK6 RIMS2 SLC9A7 LHX9 CBLN1 RNF157 SPIN2B DACT3 DKK3
RAMP3 TMSB15C COMMD7 SLC12A4 SCARF2 PAXIP1 GLS2 NRAS UBE3C RASSF2 DAZ3 DAZ1 CALM2 ERFE ATXN7L3 TMEM215 COX6A2 MERTK TVP23C-CDRT4 MYO9A CRLF2 CHRND PER3 PAQR7 COL4A3
TRPM5 KCNQ1 PYCR2 ATXN3 SLC7A1 RGS9BP NEFH POLR1A CEL UNKL SPTBN1 GAPDH LGALS7B GJA4 CSNK1D BCL3 CTXN1 SPDYE10 KCNQ3 E2F2 RGS17 ATP2B3 MYDGF SCAI PCBP1
FBN3 PHF21B H2AZ1 LRFN2 OTUD7A GPR162 SLC25A29 UBXN6 SMIM44 SLFN11 SYT15 ICAM5 SHC2 NR3C2 SLC48A1 NUDT16 CRLF1 DCBLD2 MAPKAPK2 USP13 TULP1 CIZ1 STK10 AHDC1 EPB42
SIVA1 HR MAP3K9 NCALD NTF4 GPR155 CHD1 NABP2 PRR12 AXIN1 EHMT2 ARHGAP35 LOXL4 NUFIP2 DYRK1B NRBP2 IGSF3 PCBP3 KCNK9 RCAN2 TAF5L URB2 USP35 SH3BP5L DOK4
FUT7 BMP2K SEMA6B B3GAT1 ARHGAP12 SUMO2 TMEM160 COX6B2 USP32 DTX1 ZNF592 JPH1 CFAP45 MEGF8 LPAR2 SEC14L3 STRN4 HIPK2 MEX3B BRD1 STAU1 TMEM255A MTCH1 E2F8 NPAS4
RBM24 KLK15 ATP2B4 PPIP5K1 AP3D1 IGLON5 RCAN1 PPP1R9B PHGDH CHRFAM7A CXXC1 SYNRG FLRT1 CSNK1G1 SV2A HLX CELF3 SYT3 ZNF146 PRICKLE1 CXCR3 ATOSB HACL2 GPR139 SLC39A13-AS1
HAND2 RBMY1D TMED1 PPP1R2B VIPR2 CLDN7 KPNA4 INPP4B LRRC41 MOSPD2 TMEM114 NAPSA DERL2 KCNC2 RAP1GAP KPNA1 TSHZ2 DDX19B AARS1 DPCD LMTK1 COG1 SEMA7A COL4A4 GPC1
SETD5 KCNK17 MAPK8IP2 CCM2 IGFBP6 DSCAM GNG7 HAPLN3 GJA3 EGFL7 SLC6A20 OSR1 EGLN3 MKNK1 MOB3C MOGAT3 TMEM184A UNC13A RCOR1 KRTAP5-7 DNMT3A IL11 RNASET2 PKP3 ARL16
EP300 CERS1 ST6GAL2 ZNF385A DAPK3 HOXB9 PFKL RARRES2 ZNF443 GFPT1 SUPT3H TUBA4B CASKIN2 PITPNA EIF4E CYTH1 IMMP2L PPP1R1C UBL4A NOTCH3 DCUN1D3 ERI2 SP4 PGBD5 NOTCH1
LSM14B ANP32E TPSG1 PYGM NBPF20 MELTF MYO18A LRRN2 ZFYVE1 RBFOX2 ILRUN GAL3ST1 BLTP2 CRTAC1 KCP PLEKHA7 CDYL2 LMNA KNDC1 KRTAP10-12 PRSS51 RABEP1 NUMBL RSRC1 CLIP2
RADIL KCTD21 RASA4 RASA4B MYLK3 RING1 ADGRB3 FADD SBDS AGRN CORO1C ANTXR1 ANKRD50 UBE2R2 RNASEH1 YTHDC1 SHANK3 BBLN UFSP1 MMP15 DSC3 GOLGA6L22 TMPRSS9 RASGRP2 RBSN
RFPL2 AMN PSMD13 SIRT3 CBX2 STON1-GTF2A1L UNCX C1QTNF6 CTCFL AJAP1 MMAB WLS SNTA1 COL11A2 IFI30 RIMS3 NDUFA10 BRWD3 DNM1 MRPL38 ZNF337 PARD3 MNT KRTAP10-4 XPO1
EGFLAM ENTHD1 VPS37B PSD2 CASTOR1 STK32A L1CAM TNXB POLR2E TRIM50 FKBP6 NTNG2 RAB5B ARHGAP9 GRID1 PLCD1 SEMA3G SEL1L3 MBOAT7 TOX3 CNRIP1 TPPP3 ASXL1 SMIM17 PRAF2
SVIL KLF16 ELOVL1 CAMSAP1 PLD6 KCNH3 OPN1SW WBP2NL UNC79 BTBD7 ADGRL1 LAMTOR3 MMACHC LOC390937 ELL MYBPH DHRS13 GRIPAP1 PEMT TCF19 CCHCR1 FANCB RAB20 BCL11B PCSK4
SLC25A22 ZNF274 TMEM88 PLA2R1 AMFR SOX15 ARPIN-AP3S2 RPL15 AHNAK2 SLC25A25 CD164L2 NKX2-4 ZBTB9 MMP17 IRF6 SCRT2 MAPK11 FGFR2 YY1AP1 SELENON LRRC3C ALX4 NALF1 PDZD4 MAGEA3
GALNT18 KCNQ4 CKM ERCC2 ATG9B DZIP1 TMEM200C SHB ITGA5 UBTF ASH1L MSTO1 SSBP2 LRCH2 RHOBTB1 FGR DLL3 RAB8A MAPKAP1 TMEM161A NGF ARHGEF7 PROK2 AKT3 RNF24
APCDD1 CETN3 MEGF11 IGF1R TCN2 PES1 EIF5A2 HDGFL3 ZFP92 POTEC MYBBP1A FKRP ZIC2 CNOT6L CRYGN SCYL1 AGPAT4 TBX18 SBK2 CSRNP1 ALS2CL CIAO3 SPNS2 ATP6V1E2 POTEB
DPYSL2 PNMA2 TMT1B STX1A CEP95 LRPAP1 ARL17B SUSD6 ZNF732 PTGIS CBX4 LRRC45 ATP9A CDIP1 PELI1 UNC5A NFE2 COPZ1 TTC7B MCF2L SPPL3 KCNH4 PCDH1 RFX7 APOO
KIAA1958 TMEM41A SPG21 FN3KRP ZFP36L1 TLCD2 KCTD11 SLC9A3 MOCOS PER1 CDK4 PPP2R5A ATG16L1 NBPF15 TPPP TSEN54 TYROBP FBL HERC4 LMNB2 RIPK2 HSPBP1 BNC1 DLEU7 MSRB1
NKAIN3 CD55 DCAF1 TMEM237 IGDCC3 ADCY2 SYT5 CDX1 CDCA2 PXMP2 ARID5B PITPNM3 FNBP1 BRD10 VPS26C LY6H NTN3 USF3 TCF3 AGPAT3 CD164 MAGEA4 BLCAP CHN1 ZNF792
XYLT1 ASTL NLGN2 RET RASAL1 GPSM1 TTF2 RFTN1 POLK PLAG1 TCEA3 HARBI1 SNAI3 ASIC1 KMT2B GJB2 MLKL HELZ2 MTDH APEH GPR161 KLF10 LAMP2 DIPK1B CDH2
NMT2 EZH1 ID4 ZNF524 GOLGA6L25 ARFGEF2 RELL1 ANKRD29 SMKR1 BPTF KHSRP AP1S3 CASKIN1 ARID4B OCA2 SLC38A2 RAVER1 KRABD3 LCN6 MEX3A SIX4 SEC61G PKMYT1 C2CD4C CPSF7
SDHAF2 OSBPL1A INSM1 UPK1A PDE4C ENO3 SELENOW SLC4A11 HTR7 HNRNPA2B1 CRLF3 DBNDD1 HUS1B KCND3 KLHL22 LPCAT4 ZZZ3 RMI1 AKAP8 DEFB124 PPP1R13B IRX3 RASGEF1A FAM174C TMC4
AURKA CSTF1 ENAH POC1A FERD3L GALE DCP1A FTL SGTB ASIC4 TMTC1 SLC24A1 CLOCK EFS PDLIM7 EHBP1L1 KIAA0930 MYL6 IQCN SDC1 CXCL6 NKX6-2 SYP SPTB KCNA7
SPTAN1 APBA1 CNTN4 OGFOD3 HEXD CYRIB CBFA2T3 PRSS33 FBXL8 NSD3 SPRED1 COLEC12 PAGE1 NAPB NISCH NXN CCND1 EEF1A2 MYCBP2 EPOR MIER2 AXIN2 SLC39A5 RBMY1J CDK2AP1
LHX3 CCDC92B EZH2 SDCCAG8 GPR143 SHROOM2 YY1 IGFALS CYP27C1 SPATA2L TANC2 CCDC158 MAGEA2B ZDHHC14 CACNA1S THNSL2 ZNF529 CDON EIF2AK2 DUSP13A S100P TMEM130 ZNF384 CCNI RNF103-CHMP3
REV1 KYAT1 TCEA2 EIF3J HSF1 BOP1 POLR2J ABO TLE6 STX5 TMEM187 HLTF TRIM29 TMEM175 GAK SPMAP2L ZNF605 CHFR ZNF799 NGB GLUL PLEC RHPN2 ELFN1 YWHAG
ANPEP IQSEC2 PPP1R1A RPUSD1 MB21D2 IRS2 SNAI1 SLC6A3 ERI3 CWC25 ULK1 TAOK3 KIF27 MAPK3 TMIE LAPTM4A HOXC6 C2CD2 BLACAT1 KCNA1 PTGR1 C1QTNF8 FBXL3 LAD1 REL
RHOG PCBD1 CDC34 SH2D5 TBC1D28 ARMC7 ARSI RRAD INO80D ITGB1BP1 FRMD3 B3GNT9 PRELP ZNF850 FSTL3 NPAS2 LYPLA1 DHCR24 LAMP1 EDA2R CCDC60 AUTS2 EWSR1 PTHLH ZNF333
ADGRE3 GPR37 SLC6A17 TUBA1B TMEM141 EZR SLC39A11 TLCD3A ANKRD44 CHST9 BBS9 CLUL1 ZFPM1 VAMP3 CBX6 LYPD1 FGF22 FAM78A ASGR1 OSER1 GNPDA2 CSRNP2 SMPD3 ZNF329 TOX
APOB IFRD2 FAM124A FAM171A2 SALL1 CACNB4 PHF13 OPTN PPP1R35 TTLL6 LHFPL6 C1QL4 HES6 MTCL2 GFOD2 CNIH2 NTN4 REEP6 TMEM82 UBTD2 DNAJC21 ARHGDIG SNX33 IPO8 PFN3
SLC34A3 USP34 B3GALNT2 ARL3 SFXN2 GALNT9 ADAM8 GBA2 FAM53A SPINT4 ARHGAP31 MAN2B1 WDR83 STARD13 TICAM1 MDGA1 KBTBD11 DUSP4 PRPF31 TFPT CBX7 WNT11 PIK3R1 LARP1 ZHX1
AP3B1 RUMY3 DENND1B HDAC3 RELL2 UBL5 NALCN DMKN JADE2 FAM219A SNX32 DAXX BLOC1S2 MACROH2A1 LLGL2 PVALEF SLC38A3 RARG SYNJ2 UXT FOXRED2 CADM4 SLC22A16 SLC35D3 SLIT3
YWHAZ LYSMD4 RASGEF1C HEYL DENND2D SPG7 ANKRD11 RAB15 PLIN4 BAIAP3 ELOVL2 HES7 ALDH6A1 FOXO3 VEGFC ZNF878 SYNE1 SQLE COL11A1 RSPO3 CXCL16 PTCH1 CCDC57 MEIS3 CD5
MPZ FBXW7 DIPK1C SIGMAR1 NKX2-1 SLC6A16 YBX2 PIEZO1 NT5C ZYX ERLN CCNE1 ARMCX2 SPRED3 GGN LAMA1 CERS6 SOBP CDKL2 SLAIN1 DACT2 AKT2 RBM10 GGPS1 FBXL12
WEE2 DENND11 KEL BRD4 APOA5 ERAP1 PIM2 ZNF784 MAF SLC44A4 ETV4 DMPK OCIAD2 GRB10 PDGFRA UQCC5 ADAM11 PLCH1 FAM20C TNFSF12-TNFSF13 BCOR CD24 SLC2A8 ANKMY1 PHF2
CLSTN1 FKBP8 SLC43A2 UNC93B1 LINS1 SH3D19 RABEP2 TKT CPNE2 SYT7 NFYB ZNF557 MBD3L3 MAP3K1 OC90 MARCHF9 ZDHHC9 AKR1B10 ELMO1 SLC52A2 RORB TSPAN2 IL27RA CHRDL1 ACOT7
ARHGEF39 KRTAP5-2 ANKRD28 TEX28 DNMT3B COL5A3 PACSIN1 PALM SOX12 USP48 POMGNT2 ARMCX6 ZMYND15 ANKRD13B RHOD URGCP-MRPS24 AFAP1 PTBP3 HDAC4 LMF2 RPRML XKR6 KRTAP10-11 MTNAP1 HAUS7
KANSL1 SLITRK2 ZNF367 AMH VSTM2L STKLD1 PHF23 TXN2 NFKBIA MSL1 KLHL33 METTL27 PRR33 IL15RA TKTL1 HLA-DMA CNGA4 FHIP1B PRKAA1 FLOT2 ADAMTS1 PGRMC2 KPTN ADARB1 KISS1
LIMD2 SKIDA1 CT45A7 NIT1 PFDN2 ASTN2 MPRIP WNK3 GRIK3 ZNF260 ERO1A GOLT1A NKAIN1 UBE2E2 TRIM74 EPHB2 SCML2 CCDC40 PTGER4 NOTCH2NLB MOB2 HSPA1L SH3KBP1 LENEP GRM2
MBOAT2 ZNF697 CCDC15 DNAAF3 NKAIN4 ARFGAP1 SLC4A1 GJD3 POLR3H DNLZ SHPRH NPR1 PSMG1 PPP2R3B CTIF TMEM74B ENOX1 IL1RAPL1 DICER1 SFMBT1 ARTN THOC3 KIRREL2 USP15 WRNIP1
AGO4 ADGRG5 REEP5 RBMY1B RNASEH2C MACROD1 FAHD2A NTSR2 FAM89A MMP28 GUCA1ANB-GUCA1A RAB40C GPR68 RENBP NEU4 SRSF2 CSK CLINT1 SLITRK4 ZNF212 SAMD10 ATP4A S100A4 S100A3 RTL10
SLC41A2 ZNF671 MSANTD3-TMEFF1 MARCKSL1 SLC1A2 BCAT2 ACD RGS19 OPRL1 FLT4 ADIPOR1 RFFL NTAQ1 DIP2C MIXL1 LTB SLC7A14 TSPAN14 EEPD1 C1QTNF12 UBE2S LHX5 MYOZ3 XPO6 NBPF1
NOP56 RIPOR3 NEIL2 LRRC4 SNCA ADI1 ACVR2B TJP2 EPS15L1 PRSS56 VWA7 SCAF1 DALRD3 SYT6 SOD2 TTC9 TMEM200B MBD4 HMGB2 AHCTF1 NEURL4 ERO1B ASB7 SLCO5A1 AK5
ANKS3 DNAAF8 MSL2 RALYL NR4A3 CACNA2D2 DLL4 CFAP20 RGS11 CLCF1 CXCL1 CCDC88C MZT2B COL13A1 FGF16 SOX13 TFCP2 GLRX KDF1 RHBDD3 TDRP DOCK10 NUAK1 GREP1 CEP104
SLC35G5 ADRA1D PEG10 SGCE SLC35G4 PCGF3 DFFB DEAF1 SEMA4D FDXR LYPD2 RGPD6 ZNF692 SPESP1-NOX5 PIGU PDE9A VAMP2 PPIL4 CHEK2 SELENOO PALM3 SLC26A1 ST8SIA3 ACVR2A VCF2
PRTN3 FAM120C GADD45B NAIF1 MYBPC2 ICMT CELSR1 OTOP1 SFXN3 KLF1 WDR27 SNED1 SLC6A4 TEX54 SOAT2 C1QTNF5 FTSJ1 SLC33A2 CNOT12 PPFIA2 PPIC MAX GGCX CLPX ANKS1B
DCXR BACH2 TNF PGM3 R3HDM2 GORASP1 ASAP1 CHCHD10 LAGE3 SBK1 CPNE7 MXD4 PKD1 FOXD3 OSBPL8 SLC12A7 ZC3HAV1L IER2 STX10 KLHL5 BICDL2 FLNC ANGPTL4 FAM13C PLEK2
HEG1 EMX1 SSX2IP NDRG2 DNMBP CYP26B1 ZBTB17 ARHGEF2 OVOL2 BEST4 FLNA FAM131B SNAP29 XAGE3 RP9 CCER2 GIPC1 GRIFIN PDRG1 PKNOX1 DESI2 WDCP IL18BP MIMS2 TTC9B
GJB6 DTX3 SYNE3 LCN2 MSRA IFNGR1 ANOS1 TRPC4 TCFL5 MMP9 NOL4 SH2D3C CWC22 KLRG2 EBNA1BP2 FYB2 GDPD2 MRPL30 RAB29 HDHD3 TERT TLR5 BAHD1 PHLDB3 CPLX1
MT1G ZC3H7B CUEDC1 RSPO1 NT5M CCDC166 SPIN3 VAMP8 HCN4 SRGAP2C SRGAP2 BTC ATP2B1 KIAA1755 SORCS2 SSH3 RIMBP3C RIMBP3 PPIG PRICKLE2 PACS2 PCDH15 TMEM204 RPP40 FUOM
ATP5F1D NDUFB8 TRPM7 ANTKMT ARPC5 GPM6A GTF2IRD2B PLPP1 EGR1 MORC4 SULT1C3 PPP1R12C DYNLT3 FUT2 GRIP2 CHTF18 TXNRD2 SOCS4 MRPS15 SAR1A AP1S2 ALKBH5 CSF2 TMEM60 FGF3
RAPGEFL1 DNAJC14 VPS4B EMID1 DOP1B RPRD1A NCAM2 BRAT1 NPY4R2 DSTYK MN1 ALAD SLC16A8 ADAMTS16 FAM163B MMP16 P3H4 ACKR5 TMEM119 NCOA3 SERF2 CPSF3 SEC16A CCDC186 WNT7A
TRPV3 SMYD3 ASB12 PUDP PPP2R1B XAB2 KLHL14 ULK3 SYT2 RNF149 HACD1 MRPS35 VPS9D1 IFT46 RBM4B PHF19 BUB1B-PAK6 CEP43 TMEM256 ELAVL3 EXOC7 RBM12 SLC25A14 ELL3 CCDC3
RPS6KA5 KIF1B PYCR3 PBX4 FANCE FAM236B ATG16L2 ARL6IP1 PWWP2A TENM4 SNUPN FAIM2 ANKRD10 FHIP1A PPAN-P2RY11 TCEAL5 GLMP HECTD4 EDN3 HSD11B2 PPY SEL1L INPP5A SLC66A2 ZBTB41
RAPGEF5 REPS1 MICU1 SDC4 OTUD4 PEBP4 CIB3 VAX2 CLIC1 PLPPR2 SLC35E2B ZFP36 VPS37A GLI2 SH2B3 SZT2 MED8 NBPF11 RAX2 PTPRN DLX6 LRP12 LAMA5 SRSF4 ZNF746
COPS9 AIM2 SQSTM1 IQSEC1 MPG TMBIM6 MCRIP1 OSBPL11 POU3F3 ZDHHC24 DOCK6 CIMAP1C DMRTA2 DLGAP4 AP2A1 TAMALIN CARS1 LINGO2 LCAT ESCO1 RLBP1 TULP2 CDKN2D GATAD2B ANXA8L1
SERGEF KAT2A PMF1-BGLAP RAP1GDS1 SCX DUOXA1 EDF1 TPTE2 DUSP5 GSAP HIP1 SLC4A7 KRT9 LONRF1 SH3BGRL2 CORIN ST20-MTHFS HPS1 ZFHX3 MCM7 ZSWIM9 DGCR6L EML2 ABCD1 JAG2
WIPF1 PACSIN3 ALDH3B1 DOLPP1 SIM2 CCNK MYO10 ZNF823 TFR2 KIAA0040 BRCC3 COASY SULT4A1 FAM110C DENND1A EMD CADPS UBE2G1 CBL RASA3 PKD2L1 MIOX P2RY8 GBX1 TRIM6-TRIM34
CHRM4 CASP6 PACC1 IGLL1 AFDN PATJ ESPL1 USP17L30 SURF4 SYT13 PRPH2 KRT85 SIRAL2 KRTAP5-4 TMED3 ABHD17B XKR4 MAFG FBXO41 ANKRD46 PRDM4 PPIL6 RAB11FIP4 H2BC4 SHISA7
TUG1 BSPH1 SPOP CHCHD7 GFUS DUSP7 BUD13 INTS13 NUDT11 NEK3 USP9X SH2D3A DOCK7 CAPRIN1 RNASEH2A HAP1 PGAM2 SNIP1 COPG2 EPHA6 GPR25 FXYD5 POLR1B TLX3 GFRA3
POLR2J2 SFMBT2 KCNC4 ZSCAN30 NHP2 SAMD11 FBXW4 KRIT1 LOXHD1 RGS7 SPATC1L RMND5A LMCD1 INPP5D FOXE1 CCNF RACGAP1 CTNNAL1 RANGAP1 BCL6B WASF1 CDC40 CNTNAP1 LONRF3 CDH9
ZEB2 GNB1L SURF1 SURF2 G0S2 ABHD8 DAZ2 MAP1LC3B ACADVL DAB2IP ZNF860 CUX2 FOXP4 BTBD3 KLF15 HNRNPD PRPF8 PHKG1 IBA57 GABBR2 HBEGF ALYREF HCFC1 RBPJL FCGR3B
SNX4 SNAPC4 HCN2 LRRC37B SUSD4 PROSER2 ZNF197 NKX2-8 CIMIP3 ZNF513 INCA1 TEX22 SDAD1 DENND5A SEL1L2 SMAD7 FNDC4 NUP210L CLDND2 CTF1 SMURF2 SCAF4 ETV2 ETFB UHRF2
DCAF5 TIE1 RASL11A OTC RPGR MKLN1 FN1 MYT1L RPL10A CACNG2 MTA2 TNFRSF1A FBXO32 ACKR1 PRAG1 YWHAE NTF3 SPACA5 ZNF625 SOCS3 SLC41A1 AMDHD1 SCGB1D1 RBMS1 GTF2B
TRA2B NATD1 HOXC8 COL9A3 GPANK1 NBPF26 SKA2 HRH3 DOK7 EVI5L UBR5 SP140L SORBS1 GCAT TRIM46 NUAK2 CDHR5 PROP1 ZNF41 ACVR1 SLC17A7 TMEM50A RSRP1 IL17F RIOX2
BCAM BCL7B PITPNM1 ESF1 ANAPC10 ACSF3 SPTLC2 LTN1 FAM241A MMD2 PFDN6 ZNF629 PIGZ LRATD2 SLC18A2 MRPL40 NOL4L FAF1 SNTG2 CHST13 CEP55 ARHGAP30 KIF14 B4GALT4 CAMK2A
TH CHRNB4 HES4 AKIRIN1 NFRKB DDIT4 ZNF428 BAG1 STX2 BACE2 NDE1 MARF1 CYP2B6 HJURP TPTEP2-CSNK1E HMGA2 TIMP2 PPP1R14B IRF5 CMIP TMEM61 LDHD COL1A1 BCAR1 ADGRG3
USP36 NIPBL STARD5 CD47 HS3ST4 BCORL1 TEX15 KCNE3 SLC1A4 DMBX1 HDAC5 CRIP2 AFF4 RAD21 HPSE2 TMEM229B APBA3 SH3BP2 PRKCZ ZNF674 PPM1K CDK17 TMEM65 MROH6 GIT1
TNIK MB USP6NL DGLUCY GFY PTH2 MAGED4B SP9 LRRFIP1 IGDCC4 CHKA TLR9 PABPC4 UPP2 ABLIM2 EDEM1 EIF6 TEKTIP1 GPRC5B TGIF2 LLGL1 CERS2 EPPK1 BARX1 GAL3ST4
PLTP XPNPEP3 GNPDA1 TMEM239 MMP11 DRAM1 PLIN5 PKN1 FRMPD3 SETD2 IPMK FKBP1B NOSIP ELF2 COMMD3-BMI1 UNC119B WDR86 OBI1 ABCA4 FRYL NES TGFBR3L TRMT10B ITSN1 ELL2
FSTL1 IMPDH2 TUBB4A DUOX1 POPDC1 N4BP2 MAG LCNL1 ZNF521 SOX9 MAP6D1 PRKCE GRIN2C TNFRSF4 EPB41L2 SLC35A2 AP3M2 SEMA4G CNOT1 FOXI3 MEN1 CUX1 WNT2 CABP2 AP1B1
PARP1 TUBA1A RALA RNF38 RBFOX3 FNDC5 SOX18 MAGI3 ZNF71 GLT1D1 ATF6B ARFGAP2 LRRC59 RNF19B ZBTB4 POLR2A GGNBP2 HNRNPL FAM20A GCNT4 SLC2A5 UROD GFI1 HNRNPR BIN1
JAM2 SMIM15 PDZK1IP1 PTGES PTPRG PAFAH2 HOXB6 CSNK1E GOLGA6D GOLGA6B PGF FBXO46 RBM15 TMEM218 LRRC23 GPBP1 DCDC2C FAR2 HMX3 ARHGEF17 TBC1D10A IRS1 GRIN3B LILRA2 QRICH2
ATG13 HDAC7 ARMH3 MRPL37 TOMM5 COL23A1 SGSH DNAH3 APOLD1 UBE2M SLC9D1 HMCES HOXC11 ALDH18A1 GABRD CRYL1 PTPRCAP H2AZ2 WNT3A SMG1 PDZD2 CYP2U1 DCP1B PDCD4 MEF2D
GEMIN7 CA14 NAA50 ATP6V1A ENTPD2 MLYCD ZPR1 STAC3 MYO1D ACTC1 BEND3 OR3A2 ERRFI1 RGL3 ILF3 RCC2 CDV3 C1QL1 SYNPO MUC1 LGI2 ATP1B4 FKBP10 EIF3CL PCDH11X
PCDH11Y ALDH9A1 LRMDA TNRC18 MTERF2 GPHA2 MYEOV MED26 CPT1A ZGPAT LHX1 EPB41L4B DGCR2 SEPHS1 ETFA NSMAF SAMD12 F13A1 ETHE1 PCNX2 PPP4R1 DDX39A SSR2 PYM1 SLC45A4
HUNK ETV3 FANCA LY86 RAB6B PGP RFLNA SYNC TOP3A MTSS2 RHBG FLT1 TNFRSF10A SESN1 CEP57L1 C1QL2 PITX3 PET100 RYR2 NOB1 ANKRD33B CASTOR2 ACSL6 FBN1 SAMD4A
CDKL5 KPRP ADAMTSL5 CEP131 NCOR2 GLB1L2 ADAP1 PSME4 ACYP2 PRODH ZNF695 SLC51A ZDHHC19 METTL4 NDC80 PTPMT1 PLEKHA4 RAD51D FNDC8 HUS1 GRPEL1 NLRC5 CABLES2 CCIN ZNF433
INHBB HEY1 BTBD9 GUCY1A2 PPP2R5E GATA1 HOXA10 HOXA10-HOXA9 GMFG NANOS1 RAPGEF1 ZDHHC20 TMEM271 ECHS1 LBHD2 UBXN11 ADAM17 ALG1 THOC6 PRLHR KIDINS220 CORO2B WNT7B CABP7 ADAMTS7
ABHD18 HBA2 ABCB6 SPEG VCPIP1 ZDHHC11B CADM1 HDAC8 AMER1 BCKDK STUB1 SLC4A10 FBXO44 IFFO2 USP28 FLCN KLF13 TOB2 RAD17 CDC50A CCT5 ATPSCKMT CARM1 DDX18 TNFRSF18
DNAJC22 LMLN DRC9 PPP1R3G TRAPPC3 EPHB1 ELOB QSOX2 STX6 GPAA1 TSTD1 USP46 HDX RILPL1 SLC30A3 IER3IP1 HYI SLC9A8 BRD9 TRIP13 TMEM132D SLC7A10 ANAPC4 NMUR1 DGKZ
TMPPE PCYT1A MDP1 TAPBP PTPN7 CDK9 TRABD2A CCDC185 TARBP1 FASTK IKBKB LELP1 TARP CRHR2 PANK4 SMARCD2 KIF13A VANGL2 MTA3 PAPSS1 HID1 HHIPL2 GRHL2 LRRC34 LRRIQ4
ZNF653 TBCB KCNQ2 HDAC9 KCNJ11 MYLK SPNS1 ZNF550 HS2ST1 SELENOF NAP1L2 IFT57 INO80 TSPAN32 VSIG2 HMGCS1 FBXO17 COA7 PHYHIP ZNF783 BMP8B VEGFB COIL SLC25A15 EXPH5
